# Caffeine Metabolism

Organism: Mus musculus
Source: SMPDB, Enrichment Map gene sets
Note: members projected from human orthologs

Genes (7):
Cyp1a2 Cyp2a5 Cyp2c65 Cyp2e1 Cyp3a16 Nat1 Xdh

Identifier: SMP0000028
